Organism: Homo sapiens
Source: Harmonizome dataset TISSUES Text-mining Tissue Protein Expression Evidence Scores
Set type: tissue
Association: protein-tissue associations from automated text-mining of biomedical literature
Measurement: association by text-mining

Genes (1647):
ESR1 ERBB2 PGR BRCA1 TP53 BRCA2 GNRH1 EGFR IGF1 LYZ HSD3B1 AKT1 INS ESR2 AR PRL PGF FSHR CCND1 AMH CDH1 CASP3 BAX SHBG SRY
AFP CSN1S1 PTEN STAR PCNA FN1 ALPP ALPG CSH2 ALPL TGFB1 CSH1 ALB KRT5 HRAS INHA PTGS2 MMP2 MMP9 TF IGFBP1 CYP19A1 LHCGR CSN2 CD44
CDKN2A TNF OXTR HSD17B1P1 JUN MUC1 IGFBP3 VEGFA PARP1 ERBB3 KRT14 SRC PAEP LALBA GDF9 CDKN1A CTSD LEP ABCB1 PLG DHFR RB1 GJA1 KRT7 CD79A
NR5A1 MTOR ANXA5 PRLR GSTA1 GSTA2 IL1B PLAU INSR GSTA3 GSTA4 FST IGF2 CDK2 POMC FLT1 ABCG2 SOD2 BIRC5 IGF1R HSD17B6 MLH1 CASP8 INSL3 AHR
FOXL2 CYP1A1 FOS CD4 ADCY2 CD34 DMRT1 CAT BCL2L1 MSH2 CCNB1 STAT3 DNAH8 PIK3CA FGF2 ACP3 NOTCH1 MSH6 RNASEH2A BCL2 BMP15 CYP1B1 CASP9 ERBB4 CDK4
GPX1 IL6 HSPA4 SOX9 CALM2 CALM1 CALM3 HSP90AA1 HIF1A NR3C1 TIMP1 PIP MDM2 AREG FASLG GPX4 TOP1 HLA-G GPX5 WT1 IGFBP2 SLC2A1 TSPO GLB1 ATM
KRT8 LTF KRAS PTHLH ACTG1 CDK1 TIMP2 KNG1 HSD11B2 TERT HOXA10 DNTT KRT20 RAD51 ACTB DECR1 FGF1 H3-3B H3-3A TNFSF10 NR0B1 IL1A LGALS1 H3-7 CD24
HBA2 CYP17A1 HBA1 HSD17B1 MKI67 GAPDH CXCL8 NRAS NCAM1 HDAC9 STS F2 CDKN1B PIWIL1 RASSF1 FTH1 KLK3 TPM3 PAPPA ICAM1 ARSH CHEK2 MMP1 NOS3 F3
VWF ODC1 SMUG1 SULT2A1 SERPINH1 IFI30 PLA2G1B TFRC PLAT FTL AKR1B1 CDH2 IGFBP5 ERVW-1 MGAM TGFB2 IRS1 SCGB1A1 GH1 GNRHR F8 ZHX2 KRT18 GSTP1 H2AX
PPARG RAC1 MIB1 G6PD ZP3 RAC3 MYC DNMT3B GPER1 CTNNB1 CSNK2B AKR1C1 KDR SULT1E1 KITLG EIF3A STAT5A AKR1C3 TXN PTCH1 GHR AMHR2 CAV1 EDN1 APRT
FGFR2 CDC42 HLA-A DNMT1 TYMS SMAD2 HPRT1 GATA4 MAGEA3 LEPR ACE SCARB1 IVL JAK2 IGHV3-30 XIAP PRKDC CRH BARD1 CYP2B6 STRA8 NANOG CREB1 FASN SEBOX
SP1 MMP3 CTSB MAPK3 MMP14 ITGA2 CALCA HNRNPC VDR CCND2 IGF2R NMU ENO2 MET FOLR1 PALB2 MGAT5 PTGS1 SST TYMP HPGD CXCL12 PSG9 HBEGF HSD17B2
TOP2A PLK1 LDLR CHRFAM7A TGFB3 LNPEP CA9 CASP7 MMP7 FHIT HNRNPDL SERPINB1 PTGER4 LDHC CYP11A1 SELE SPP1 SDC1 IFNA1 MAGEA4 DAZL PDPN CD68 SERPINE1 HDAC1
TFF1 BECN1 NFKBIA PPIG HLA-C CD55 EIF4E PTPN11 PTGES PTH TIMP3 STAT1 HLA-B MAGEA1 TGFBR2 ERCC2 FURIN VCL OCLN KRT19 TUBA1A MNX1 RPS6KB1 IL2 TJP1
REN PRKN NME2 OVGP1 CD46 PMS2 FOLR2 CTSL ABCC1 CSF2 VCAM1 MAGEC1 FOXA1 HEATR6 H2AC18 H2AC19 HSD11B1 HSD17B3 FRY CCL2 TLR4 MIR21 RBP1 GRB2 PTGFR
H2AC20 CCR5 MFGE8 EREG CHEK1 RAD51C MMP11 EIF2AK3 NPS ACR EZR CLU LGALS4 SOX2 PXN H4C13 EZH2 TNC GJB2 H4C16 NME1-NME2 CFTR GSTM2 LGALS3 SERPINA6
STK11 UNK H4C3 H4C2 H4C1 H4C6 H4C5 H4C4 H4C12 H4C11 H4C9 H4C8 H4C15 H4C14 CDX2 SRSF1 PTPA ZEB1 NR5A2 NGF AURKB POR MAPK8 HAS2 ETV4
TSPY1 FGFR1 EDNRA CD9 BSG ZP4 KISS1R HPGDS TSPY3 TSPY10 VEGFC GUSB BCL2L11 FGF4 CD3E CTSS HNF4A ERCC1 GSR LPL F2R APOA1 BMP4 CBARP MCM7
CDK6 ADGRL1 SLC5A5 ANXA2 SERPINC1 FUT4 SMAD4 EPCAM GRB7 TAC1 SYP YY1 CDC25C LOX EIF4EBP1 GNRH2 COMT MAPK14 RARS1 HMGA2 GRP TNFRSF1A NPY GHRH H1-6
CDH5 CCNE1 PRM1 ADM ZP2 TNS1 ABCC3 SFN LAP3 ATAD2 DICER1 LGALS7 POU5F1 PTPN12 CTCFL FGF7 KISS1 PLEK SMAD3 PGRMC1 THY1 CDKN1C NUCLEOLIN FCGRT ZFY
RPS6 TAP1 GATA3 LDHA TBP AMACR ADRB2 THBS1 ITGB3 PAK1 CSF1R ETS1 HSPD1 VIP CREM S100G CDC25A XRCC1 CD86 TES ARID1A TFAP2A BUB1B AKT2 ESRRA
CXCR4 CHGA CTAG2 CALB2 B2M GHRL TLR2 PTPN3 HPR CRP ADCYAP1 HSF1 SPAM1 EGR1 KRT10 TSHR CLDN11 HPSE BMP6 STAT5B PRDX5 SLPI CARD17P IDO1 CD36
CLDN4 GADD45A ASCL2 P4HB DIRAS3 CALR FIGLA MMP10 HSPA8 BTC NKX2-1 NOBOX PKM SKP2 ITGA6 CLDN3 FOXM1 H2BC1 ANGPT1 TRH PTPRD TFPI2 RNASE1 AMFR THBD
MX1 FOXP2 FSCN1 GREB1 YBX1 LPO ANK1 CTTN POU5F1B LPA SDC2 CTCF FLG SSX1 FDX1 NT5E DDX19B ANGPT2 OR2AG1 ID1 TGFBR1 H2BC9 GP5 H2BC5 FGF9
BMI1 IDH2 B4GALT6 HGF PPARA ZP1 UBE2H H2BC26 GCM1 H2BC18 SCARB2 C3 SPAG9 SHH RARA WWOX M6PR HMGCR MAPK1 GOT2 CALD1 MUC5B ITGB1 RXFP1 SERPINB6
MGMT NCOA1 TYRO3 H2BC7 H2BC4 FOSL1 EMSY MBTPS1 CCND3 RXFP2 PTK6 RET ELAVL1 MTA1 ANXA1 TTR NOTCH4 NF1 DIABLO DBT CTSC GLI1 CSF1 RELA NECTIN1
CCNA1 MCM8 NFIB CD59 CSN3 MAP4 PABPC1 NFIC MYB PHB2 TBX1 OTP BIRC2 DNM2 CNTN5 FSHB PTGDS PHB1 DCN WNT5A TRPC6 BRMS1 HOXA11 XRCC6 LIF
APOE PDGFB BRMS1L RSPO1 SCD PRF1 HSP90B1 JAG1 SALL4 NR6A1 MLANA HP MCAM APOB NFIX XRCC3 EIF4G1 DNASE1 MAPT RALA ACHE KRT4 NPPA CEACAM1 LRP2
DNMT3A COL18A1 DDX4 PAX8 LIG3 DAZ2 SCGB2A2 GSK3B ERVFRD-1 NID1 DAZ1 TWIST1 CLDN7 MMP26 KLF10 EBAG9 AVP LATS1 IRF1 PROM1 PROK1 TNP2 BAGE2 IL10 AIFM1
HK1 MUC4 CP PGK1 GSTM1 KRT15 ZBTB16 XPO1 DHH KCNQ1 NQO1 WFDC2 OPRM1 TPM1 CCN2 PLIN2 CCN1 RARB ANG EEF2 BGLAP CRABP2 GPC3 TOP3A MECOM
MMP13 CXCL1 SSX4 SSX4B ABCC2 CSK GCG JAZF1 NCOA2 APOD ADAM2 ANPEP SUZ12 LGALS13 IGFBP4 CHKA FOXO1 STC1 PIDD1 GET4 PDGFRB SMO TSG101 CLDN1 RHO
ENO1 ARF6 SRSF2 NCOA3 TYR GPI REL DPAGT1 DDIT3 SDF4 FADD CANX CYP27B1 CDC25B CYP1A2 MACROH2A1 SPARC PER1 SMARCA4 LARS1 ZNF217 BMP2 CREBBP S100A7 SYCP3
ADAMTS1 PRRC2A TG NCOR1 TFPI F7 THRA EPHA2 KLK10 SFRP1 NFIA MRE11 ERV3-1 EIF2S1 TNFAIP6 C1QBP AURKA PTER CNR1 GSN SPA17 ITGB4 S100A4 CEACAM6 JUP
MTHFR ELAVL3 XPA ILK PKN1 AMBP PYGM CEBPB HMGA1 ELF5 GATA6 ACKR1 NPR1 GDNF CLGN SLC2A12 MCM2 MB MIXL1 SIRT1 TRPC3 CTRL PRKAR2B SERPINB2 IL11
VCAN CST4 PTBP1 GUCY2C SLC35A2 BDP1 SKP1 CASP6 LIG1 HMOX1 PYGL ENGASE AGT BIRC3 MSN PYGB CYP26A1 KLK1 ADAM12 IFNB1 APAF1 MAP2 KLK6 NANOS2 KRT17
PLAC1 SNCG TFAP2C MIF RNASEL NPM1 HDAC2 UGT1A1 MMUT CUL1 PHLDA2 DES INHBA SERPINA4 TNP1 RUNX1 HNRNPA1 GTF2B RAD50 CRYZ FANCD2 DSP UCN CD6 IL4
H2AB1 H2AB2 GLS2 KRT13 IGFBP6 MGAT4C TRO MCRIP2 WNT2 PRIM1 KRT1 NR2F2 KAT5 BUB1 KLF4 ERCC4 KRT16 F5 SFRP4 XAGE1B PELP1 IRS2 NUMA1 USF2 MUC2
AMD1 LIPE UBE3A NEK2 CD82 SPTB GPX3 GGT1 CBL COIL AGO2 SELP PROS1 XPC TAT PRAME S100P USF1 COLQ AXL LIG4 H2AC8 H2AC4 XBP1 MME
PER2 PDE5A B3GAT1 SP6 PTGER2 HSD3B2 ITGA5 ACVR2A MAGEA10 SRD5A2 TBX3 GYPC CRHR1 EPOR SSTR2 PIWIL2 GNAS ADAM17 GART H2AZ2 INHBB AKR1C2 CCNA2 CISH MIR10B
TP63 FKBP4 EPO GNA11 TEX101 LCK JUND HLA-E NRG1 ENPP2 H2AJ PLA2G4A IHH FOXP3 PRM2 WDR20 CA2 CADM1 EEF1A1 PTN WNT3A SYCP1 GATA2 CLEC10A H2AC17
NTS DAB2 RXRA JAK1 H2AC11 CHRM2 CDC20 NANOS3 GRPR TAGLN HNF1B PKLR H2AC14 H2AC7 H2AC12 CYB5A SLC2A8 BAG1 MGP FBLL1 ANXA4 ALK DLX4 MACROH2A2 CEBPD
NDRG1 NOTCH2 GTF3C1 ECE1 SLC35A1 SELL CSNK2A1 AQP3 GH2 TLR3 NOTCH2NLA MSH3 CXCL10 EDNRB UBE2K ACVR1B LAMB2 NR4A1 GNA15 DSPP SOCS3 MIR17 MCM3 PTPN1 GDF15
ISG15 FBXW7 WEE1 GJC1 NGFR EDN3 AKT3 PLOD2 TSPAN16 IARS1 CASP2 MKKS DLL1 LIFR STMN1 INSL4 CCL5 BMPR2 CDC6 OXT UGT1A9 CYP3A4 SREBF1 CD80 UGCG
HMGB2 TSC2 ITGAM MIR210 MAP2K1 BRDT PPP3R1 PTTG1 PRNP TICAM2 KCNE1 NECTIN2 AGTR1 DKK1 WNT7A ERCC5 KLK5 CYP21A2 UGT1A4 IFNG BCHE PTPRC HDAC3 SRD5A1 FLNA
FUT2 TRIM25 MYLK TRPV1 CYP26B1 CDK7 ZFPM2 ADIPOR1 PSG8 HBB BMPR1B GZMB IL1RN PEBP1 LORICRIN ETV5 PTAFR FSTL3 GFAP EEA1 SPHK1 UNG ID2 ELANE PDGFRA
MPIG6B ACRV1 DNMT3L HTRA1 IFNA2 CTSA MUC16 KLF9 KAT2B CILK1 ZEB2 UGT1A5 HRH1 MPO SULT1A1 SLC38A2 CDIPT RCC1 UGT1A8 ID4 BCKDHB CTNND1 SLC1A5 KDM1A CENPE
MTDH TGM2 FGFR4 RHCG RACK1 IFT122 SEM1 NES ARF1 S100A6 ETS2 PSMC6 RRAS GHSR SLC7A5 PDE3A ABCA1 FABP3 KMT2A CGB3 FOLH1 CCN5 TH CGB8 SCN10A
CDH13 GOT1 ESRRB SPTA1 LAMP1 UIMC1 BCAR3 SELENOS HSPA2 UGT1A10 NR3C2 PHGDH HDAC6 CD209 PPM1D PNOC UBTF SRF DLK1 RNH1 CEL UBE2S PPP1CC DPYD GBA1
ENPEP SLC29A1 TGM1 FH ACACA CYP2D7 TLR1 CYP51A1 WNT1 DROSHA CBR1 ADIPOR2 CDK9 BMP7 TESK1 DACH1 SSTR1 AGR2 ITGA4 AKR1C4 CYP2D6 AZGP1 CATSPER1 MAPK9 PGK2
MYBL2 UGT1A3 PDHA2 HIC1 HPX TAF8 OSBP ST6GAL1 SPINT1 DPP4 TIE1 VLDLR UGT1A7 FGF10 ADA MAGED2 KNL1 MIR221 SDC4 TGOLN2 GRN EEF1A1P6 LYVE1 SPAG7 CALB1
CLEC3A CASP10 GJA4 CYTL1 MCF2 GAGE12I FSCN3 PAX2 MDH2 ARNT FLT4 MMP8 SUCLG2 ITGAV MAP3K20 NDUFAB1 E2F4 ISG20 NOG OLR1 P2RY2 CRHR2 NPC1 SOX3 ITGB8
COL7A1 GAL ARHGEF1 KHDRBS1 SOHLH1 ESX1 GJB3 CENPF ELP1 PDYN CARM1 EDN2 BCAR1 MSLN RASA1 FSCN2 MDH1 SP3 TRPV6 FBLN1 PI3 SLC16A3 TNFRSF1B FYN PPARD
PPP1CA PCLAF MUC6 CCAR2 COPS5 AQP1 RDX SERPINB3 CUBN ATF4 NHERF1 DNAJB6 RPSA HSPE1 PZP S100A8 GRB10 S100A9 RUNX2 PLD2 UBE2D2 HNF1A DDX47 PEG3 CYP2E1
TPO CRK HOXA9 AQP8 DDB1 CDH11 SORD CASR NME1 CFLAR OR4F29 PARG PML SLCO2B1 NRP1 PPIA FGA ACD GAGE1 POLI NASP GFRA1 L1CAM LHB DNAJB1
SLCO1B3 CD40 FCGR1A DBH ATF3 CHPF TOX3 SERPINB5 EPS15 FOXO3 EIF5A ATR XRCC2 SHMT1 CLEC2B GNAQ CYP11B1 SLCO1B1 PFKM TSSK2 ABO MOGS MTA3 PIGF MMP25
ITGA2B CXADR PRDX1 BDKRB2 ARRB1 CCL3 CCNB2 ABCB4 ST14 MARS1 CBS BBOX1 ITGB6 ANXA6 RAC2 CCNE2 ZFYVE9 DDB2 LPAR2 MAOA TK1 KCNQ2 CENPC SNAI1 DDX53
EPPIN VIM UBB RAD52 NAMPT EPHB4 KCNMA1 TCF3 ALCAM GAST PAPPA2 ATP7A SMPD1 SLC46A1 PFKFB3 CIB1 CHRM3 SLC16A4 THRSP EPB41 FGR THOP1 KIT SAFB PEG10
PTS APP RLN2 SLCO2A1 SLC6A7 MGAT1 FGF3 TRIM37 FGFR3 UBE2C TP73 TNFRSF11B NOTCH3 FEN1 NXF2B PSG5 NXF2 SOX17 CDA PPP2R1A HNMT TCF4 HAND1 IRF2 MDK
LONP1 CD69 CD19 HSPA9 ALLC SLC29A2 SERPINA5 OPRL1 HMGB3 GREM1 ENG RPS27A FMR1 SCGB1D1 MIR222 AHRR CAST JAG2 PIN1 TOPBP1 SPRY1 SPO11 PFN1 SUMO2 PVR
KPNA2 UBC GC RBMY1A1 SGO1 ITGB2 PTGIR WNT10B PLK4 RHOB SPDEF RHD LMAN1 CGB5 CNTLN SELPLG CCK PPP2CA HOXA13 YES1 ITGA3 NTSR1 SNRNP70 AFDN TNFRSF14
LRP5 CD163 KLKB1 FGD1 EIF4B GJB6 IDH1 COASY ATG5 SOHLH2 FAAH COL17A1 STOX1 PAGR1 RPS14 MMP19 CD63 OGT NRIP1 LRPAP1 LMNA SOX8 CR1 SCP2 CTBS
GDF3 DYRK1A CXCL14 LEF1 TXNRD1 FZD1 MIR145 RUNX3 ALOX5 ESRRG E2F1 CYP24A1 TSKU SULT2B1 RPTOR ABCB11 HBG2 EMD LIMK1 NR1I2 BRIP1 GRB14 AQP5 ESAM AXIN1
NPPC HMGB1 ACE2 ITGB7 ATP2C1 PMS1 CYP11B2 ADRB3 GP9 PLK2 HAS1 MAP1LC3B SMAD5 SNORA29 ADGRL3 VIPR1 BMPR1A IRF6 KIF11 PTGER3 GOLPH3 AHSG GLI2 HSF2 CDT1
CENPV RBPJ RFC2 ZKSCAN7 ALDH1A1 TLR9 PDCD4 PPP1R12A RBP2 OGG1 SFRP2 NAT1 NLRP5 NUP153 DHRS9 PEX2 XRCC4 CGB7 LCN2 GMNN SREBF2 TACC1 MC1R RAD9A OR10T2
F9 PDPK1 SMAD7 EPHX1 TACR3 DPH1 RRM2 SULF1 PDE4A APPL1 SAA1 DAG1 STAB2 PRDX6 PTGIS CRYAB ADAMTS2 HOXB13 CDSN MAP3K1 SMARCA2 DAPK1 ZNF135 TCN2 CHMP2A
HEXA SNRPN MVK KCP PLA2G2A SLC3A2 EWSR1 PTMS PIK3CG HOXA5 CD151 SSTR5 HSP90AB1 IL2RA CYTIP SLC30A1 CT45A1 CLDN6 PRDX2 TFAM BAK1 REEP5

Set: female reproductive system
The internal and external reproductive organs in the female. (BRENDA Tissue and Enzyme Source Ontology, BTO_0000083)
